# increased pancreas iron level

Organism: Mus musculus
Source: Mouse Genome Informatics, Mammalian Phenotype annotations of single-gene genotypes

increase in the amount of iron present in the pancreas tissue

Genes whose perturbation gives this phenotype (3):
- Hjv (hemojuvelin BMP co-receptor): Hjv<tm1Arbr>/Hjv<tm1Arbr> PMID:16075058
- Slc40a1 (solute carrier family 40 (iron-regulated transporter), member 1): Slc40a1<tm1.1Mmfe>/Slc40a1<tm1.1Mmfe> PMID:25100063; Slc40a1<tm1.1Mmfe>/Slc40a1<+> PMID:25100063
- Tet1 (tet methylcytosine dioxygenase 1): Tet1<tm1.1Gxu>/Tet1<tm1.1Gxu> PMID:33895792

Identifier: MP:0013302
Synonyms: increased pancreatic iron level
Parent terms: is a abnormal pancreas iron level; is a increased iron level
